Gene set: Rheumatoid Nodule
Species: Homo sapiens
Database: Harmonizome dataset HuGE Navigator Gene-Phenotype Associations
Set type: phenotype
Association: gene-phenotype associations by automated GWAS curation
Measurement: genetic association by text-mining

Genes (8):
MMP3 MMP9 TNF IL4R CD274 MMP7 HLA-DRB1 MMP1
